microRNA set: sulfonylurea receptor binding (GO:0017098)
Species: Rattus norvegicus
Database: miEAA, GO Annotations indirect mature

microRNAs (1):
rno-miR-1-3p
